iModulon: RbsR iModulon
Species: Escherichia coli K-12 MG1655
Database: iModulonDB, dataset precise278
Regulator: RbsR
Function: D-ribose catabolism
Category: Carbon Source Utilization
Overlap with the known regulon: precision 83%, recall 56%
Method: independent component analysis of an RNA expression compendium
Expression variance explained: 0.06%

Member genes:
- uhpT (b3666): hexose-6-phosphate:phosphate antiporter [Inorganic ion transport and metabolism]
- rbsD (b3748): D-ribose pyranase [Carbohydrate transport and metabolism]
- rbsA (b3749): ribose ABC transporter ATP binding subunit [Inorganic ion transport and metabolism]
- rbsC (b3750): ribose ABC transporter membrane subunit [Carbohydrate transport and metabolism]
- rbsB (b3751): ribose ABC transporter periplasmic binding protein [Carbohydrate transport and metabolism]
- rbsK (b3752): ribokinase [Nucleotide transport and metabolism]
